microRNA set: UAAGGGA
Species: Homo sapiens
Database: miEAA, miRBase Seed family mature

microRNAs (1):
hsa-miR-6892-5p
